GO term: 'de novo' CTP biosynthetic process
Species: Homo sapiens
Database: Gene Ontology annotations
Description: The chemical reactions and pathways resulting in the formation of cytidine 5'-triphosphate (CTP) from simpler components.
Identifier: GO:0044210
Synonyms: 'de novo' cytidine 5'-triphosphate biosynthetic process
Parent terms: is a CTP biosynthetic process
Aspect: biological process
Evidence codes: IEA electronic annotation

Genes annotated directly: involved in, IEA (5):
- CAD (carbamoyl-phosphate synthetase 2, aspartate transcarbamylase, and dihydroorotase)
- CTPS1 (CTP synthase 1)
- CTPS2 (CTP synthase 2)
- DHODH (dihydroorotate dehydrogenase (quinone))
- UMPS (uridine monophosphate synthetase)
